Organism: Homo sapiens
Source: KEA3, STRING library
Content: functional partners from STRING

Associated proteins (802):
PTPN18, YTHDC2, GDF3, UBR5, IPMK, RNASEL, RBM3, ZCCHC7, HSFX2, SEPTIN1, STK38, PLRG1, LTK, LONRF2, MRPL57, PRMT5, RS1, SMTNL1, LUC7L3, TMEM250, TTBK2, RSRC1, KATNAL2, RBM17, CIRBP,
RAF1, WSB1, HNRNPA1L2, COPG2, GPCPD1, AKT1, CCNL2, RCAN3, ANKRA2, DPPA3, PCGF5, SIRT5, TCF7L2, MON2, EIF4H, HOGA1, PUSL1, TARDBP, LEF1, PRPF18, CDKAL1, ATP6V0D2, ASB1, CTPS2, DPM1,
IP6K2, USP7, FANCM, PIK3C2B, SFSWAP, EFTUD2, PLK1, SLC25A25, HNRNPA2B1, DUSP13B, DUSP12, TIAL1, YWHAQ, RCAN2, HASPIN, WDR5B, KHDRBS1, PPP6C, FRY, CCNT1, BZW2, MAST1, EEF1G, LMNB1, WDR90,
RALYL, PTPN12, FNBP4, DUSP14, PSEN2, ATP6AP1, SHPK, DCAF11, VCPKMT, SNRPE, TBC1D15, TGFBR2, EFL1, INSR, DUSP10, FGFR2, WDR27, ARFGEF1, SF3B1, NT5C2, CSPG5, EIF4E, CAND1, HBP1, ABHD1,
CHCHD2, PRPF31, TRPA1, PPP6R1, HSF1, IGF1, WDR48, SORBS1, EPC2, CCT4, ZNF267, F3, YWHAB, COX6B1, DNAJC6, SF1, WSB2, TBK1, MYBL2, RRM1, POLR1A, GSK3A, RNPS1, SLIRP, PASK,
HNRNPF, ATG9A, MAPK1, SRRM2, GNAQ, IRX1, PPP4R3A, DUSP22, TPM2, HNRNPL, PTPN13, DDX39A, ATG2B, BIN1, SRSF1, RB1, USP48, RABEPK, USP34, CTPS1, HNRNPLL, HNRNPA0, RRM2, IP6K3, SRF,
TXK, CWC22, PNN, SUPT5H, RAP2C, ADGRL3, SHPRH, U2AF2, USPL1, PTK6, CDC14A, USP40, CHUK, POLR3A, TONSL, WDR73, COPG1, ELP3, WDR49, ZNF451, EIF4B, NCOR1, TOPBP1, E2F2, TFIP11,
PCF11, ZBTB11, CDKN3, FBL, TDP2, CSTF2, SRSF3, ABL2, PPP2CB, CDKN1B, YTHDC1, CTDSPL2, TCP1, MKNK1, MINPP1, MARCHF7, ZMYM2, TPM1, AOX1, NR1D2, PIN4, VWA1, CDCA3, EIF4EBP2, GK5,
TRNAU1AP, DUSP7, CDNF, KDM3A, ZNF512B, MBNL1, DUSP18, PRP4K, SEPTIN5, COQ4, CLK4, ARID4A, WDR59, CYCS, PI3, ATAD2B, ZC3H7A, MST1R, RAB39A, COQ9, ARGLU1, PTPN23, N4BP2L2, EPM2A, VPS53,
ZC3H18, INHA, RELB, USP8, TLK1, HNRNPA3, SEC24B, STYXL2, DDX49, FAM76B, MIS12, VPS13D, FBXL3, ABCG5, STYXL1, SIRT7, RBM34, NXF1, EIF4A1, ALYREF, CDC20, GFM1, PPP6R3, SPATS2L, CDCP1,
MIB2, PLK3, PNISR, PPIL3, POLR3D, DHX15, CSNK1G3, MAP3K19, EIF4A3, CDK19, MKNK2, NKTR, BRSK2, GTPBP4, KIF5B, CLASRP, ATAD2, DYRK1A, MAPK14, DDX3X, SIRT3, DMTF1, POLR2A, CELF2, CLK2,
ADAMTS6, PPIL4, USP24, MANF, SNRNP200, DCAF10, CRY2, PRPF4, PABPN1, SON, PRKACB, EEF2, RALY, EFNA2, SCAF8, WBP4, SNRNP70, RBL1, NFIL3, SYMPK, PPP2CA, HOXB1, TELO2, SLC44A1, PTPDC1,
ALK, SRSF7, CSNK1E, HNRNPM, ERAL1, BMS1, NOLC1, ZRANB2, LBR, SERINC1, E2F4, MAP3K2, SRSF5, PIKFYVE, ZNF83, OGA, EIF2AK3, PDGFRB, MAPK13, DDX42, SENP6, PIK3CA, KCTD18, PPP3CB, SMARCA5,
GLCCI1, SETX, USP28, CSNK1D, ZFC3H1, PTPN1, MAPK4, THOC1, TCF7, HNRNPD, PDE9A, HACE1, RBBP7, SLU7, TPTE, KPNB1, DUSP1, MEF2B, PLK2, ELAVL1, SRPK2, RBM5, DAZL, RBM25, KIF21B,
SRC, LEUTX, SFN, YWHAE, TRA2B, CELF1, PI4KB, SACM1L, ARFGAP1, GRAMD2A, C1QBP, FBXO42, YWHAG, ERCC6L, OGT, PPP1CC, CCNL1, AGGF1, MEF2D, GIMAP1, DUSP6, WDR38, STXBP3, ABCG8, TENT2,
KLHL12, ANKS6, MAP3K1, PPP4C, BRIX1, DCAF7, RAP1B, RIC1, ANKRD12, RAP1GDS1, BAG3, SETD2, IQUB, PIM1, RCAN1, CD55, PTPN22, CDC37, AURKB, RELCH, PELI1, ERI1, INTS6L, PPP1R14C, DUSP15,
PSMC2, BRSK1, PTPRC, MTF1, TIA1, PTPA, REV1, CFAP52, SLC38A2, ARGFX, HNRNPDL, SART1, E2F5, SRPK3, ANKRD49, STYX, PRKX, ATP6V0D1, A1BG-AS1, MTMR14, IGF1R, TIMELESS, MAPK11, RPAP1, NYAP2,
WDFY4, TRA2A, GSK3B, CD320, KIF21A, GPATCH2, ENAH, DUSP8, HECA, MIB1, RPS6KB1, UNK, PSMC1, HYCC2, ERBIN, SOD2, SEPTIN4, CMTM7, GAPDH, GBF1, CITED4, RABGEF1, RB1CC1, MYCBP2, CRY1,
ARNT2, LMNA, POLD1, MTOR, DUSP9, DUSP19, DUSP5, RAB39B, SRSF10, CDC5L, HNRNPCL2, WDTC1, PTBP1, ZNF638, CCNA2, RASL12, CHD1, INO80, DYRK1B, TPK1, STUB1, RAVER1, EIF4A2, EIF4EBP1, DUSP29,
AHI1, CAMK2B, KDM6B, ACO2, PPP1R12A, SRSF9, IP6K1, MAPK15, SPRTN, ZYX, ARHGAP12, TCF7L1, TNS2, MAPT, CNOT8, SURF1, BOP1, CLEC16A, CDC42BPA, CNOT7, DUSP16, ACRBP, SRSF4, USP41P, SLC12A2,
DUSP28, PPIG, TK2, PPWD1, WDR88, DUSP4, MAPK3, KLHDC10, HEBP2, SRSF6, MEF2C, PPP1CB, NUP54, ANKRD44, SP3, NUP35, TPM3, TG, E2F6, SIM1, BZW1, PTEN, KCNH2, GNA15, CSNK1G2,
USP43, SLC2A10, NOL10, TPTE2, CSNK2B, KATNAL1, PIM3, UBA3, DYRK3, HSF4, PUF60, RSRC2, SLC2A13, MYLK4, TEF, RBM6, ZRSR2, PRKACG, PRPF39, HSFX1, ZBED5, EPC1, POLR3E, SIRT2, COQ8B,
LEMD3, UBL5, CCNO, SSH2, HEY1, SRRM1, KHDC4, SLC2A6, ATOSA, LGALS4, SIRT1, RAB2A, THRAP3, HNRNPAB, MYC, UPF3B, HEATR1, PAXBP1, STK38L, WDR5, SF3A3, PIK3C2G, SPPL3, QRSL1, DMD,
RBM10, FGFR4, PPP6R2, KLHDC1, N4BP1, ARFGAP3, BCLAF1, NDUFB11, SRSF11, KATNA1, TMEM158, SLTM, TAF1D, DUSP23, AMBRA1, TPR, SPPL2B, NOP9, POU6F2, DYRK2, HIPK3, GK2, CSE1L, SLF1, DUSP21,
TBCEL, WEE1, RBBP6, TTC23, SLC2A12, RWDD2A, RBM23, CLEC4C, FLT1, RBM39, MYEF2, COQ5, COX6A1, TPM4, HRAS, HSF2, PRKCI, CAT, FBXW7, DUSP2, DDX5, GAL, TNS1, DUSP3, ABCG1,
HK2, MORC3, NT5DC4, SRSF2, WASHC4, DDX23, ANKRD10, KAT5, RBFOX1, CLOCK, USP18, HNRNPH2, RSRP1, GLIPR2, SEPTIN2, TRMT13, PDP1, YWHAH, PAAF1, PTBP2, CSTF2T, AXL, BTBD6, SNRNP35, DUSP26,
XPO1, CCNT2, SRPK1, PRPF6, BOLA3, SIRT4, SSH3, HNRNPH1, SPTBN4, S1PR4, ARHGAP11A, ZBTB22, HNRNPA1, MAF1, SREK1, KDM6A, WDR13, SEPTIN7, TNS3, YWHAZ, PAQR4, KRABD3, KRAS, MED23, PPP1CA,
NPAS2, ABCG4, ATP5F1C, FKBP1A, E2F1, COQ3, RNPC3, USP9X, UFM1, GLTPD2, LMNB2, SLC2A8, DYRK4, BRAF, PER3, PER2, MAPK6, U2AF1, CHMP4C, MYSM1, CPTP, DDX39B, UBE4A, MAP3K14, RAB2B,
ARHGAP11B, XRN1, BOLL, DBP, P2RX2, SCAF4, TP53, BAZ2B, NR1D1, USP25, KLHDC9, TNS4, SAFB, HIPK2, RIPK4, STAG2, GLA, MEF2A, ATG2A, PHTF1, GNA11, PRKACA, ECH1, MYLK3, YPEL5,
HDAC11, ABHD12, RBFOX2, MBP, HNRNPCL1, FBXO8, DDX46, ABL1, PIP4K2C, INS, ARL8B, CDKN2A, SF3B3, PSMC5, UBE2J1, NRDC, HSP90AA1, USP47, PPP2R5E, TRAPPC8, PRPF38B, ATP6V0C, RASSF4, PIK3C2A, BMAL1,
TOP1, GAK, ABCG2, LRRK2, USF2, SIRT6, ZSCAN26, PLK5, LY6G6E, PLK4, FGGY, TUBB, NUP37, DPRX, BTAF1, PPP5C, EIF4G1, MAOA, GK, PPP5D1P, TNPO3, TTC14, HNRNPH3, GPATCH2L, RBBP4,
NOVA1, FRYL, NCCRP1, CSNK1A1, DNAJC27, COQ7, SRSF12, CDC14B, BMP2K, KLHDC2, PNRC2, PRPF8, MAPK7, HNRNPC, JMJD1C, MAPK12, ROCK1, AKAP8, CPSF4, ESPN, SSH1, SLC13A5, MAP3K3, LMBRD1, ZCRB1,
IRX3, RPF1

Kinase: CLK1 (CDC like kinase 1)
